microRNA set: deoxynucleotide transport (GO:0030302)
Species: Homo sapiens
Database: miEAA, GO Annotations indirect mature

microRNAs (4):
hsa-miR-155-5p hsa-miR-1-3p hsa-miR-543 hsa-let-7b-5p
